Organism: Homo sapiens
Source: GTRD 20.06 (part 2 of 13)
Method: at least one ChIP-seq meta-cluster of the factor in the promoter, -1000 to +100 bp from the transcription start site

Bound genes, continued:
AC136475.9 AC136489.1 AC136628.1 AC136628.4 AC136777.1 AC137579.1 AC137590.2 AC137630.3 AC137834.2 AC137936.1 AC138028.5 AC138028.6 AC138123.1 AC138207.1 AC138207.4 AC138393.3 AC138466.1 AC138512.1 AC138646.1 AC138811.1 AC138932.2 AC138932.5 AC139100.2 AC139149.1 AC139491.3
AC139493.2 AC139530.1 AC139530.3 AC139768.1 AC139795.2 AC139887.1 AC139887.4 AC140481.2 AC140725.1 AC141002.1 AC142472.1 AC144450.1 AC144521.1 AC144831.1 AC144836.1 AC145124.1 AC145207.1 AC145207.2 AC145207.6 AC145207.7 AC145285.2 AC145285.3 AC145285.6 AC145423.2 AC145423.3
AC147067.1 AC147067.2 AC147651.3 AC148477.4 AC211433.2 AC211476.2 AC231533.1 AC232271.1 AC233280.1 AC233309.1 AC233701.1 AC233728.1 AC233976.1 AC233992.1 AC233992.3 AC234772.2 AC239800.2 AC239868.3 AC241644.2 AC241644.3 AC242426.2 AC242426.3 AC242988.1 AC243547.2 AC243571.2
AC243585.1 AC243585.2 AC243654.3 AC243773.1 AC243773.2 AC243829.1 AC243829.2 AC243830.3 AC243960.1 AC243960.3 AC243965.2 AC243972.1 AC244035.2 AC244090.3 AC244093.4 AC244100.2 AC244100.4 AC244453.2 AC244502.3 AC244517.1 AC244517.11 AC244517.4 AC244517.9 AC245014.1 AC245014.3
AC245036.5 AC245041.2 AC245052.1 AC245052.7 AC245060.6 AC245100.1 AC245140.1 AC245140.2 AC245164.1 AC245519.1 AC245884.1 AC245884.10 AC245884.8 AC245884.9 AC246680.1 AC246785.3 AC246787.2 AC254629.1 AC254633.1 ACAA1 ACAA2 ACAA2P1 ACACA ACACB ACAD10
ACAD11 ACAD8 ACAD9 ACADL ACADM ACADS ACADSB ACADVL ACAN ACAP1 ACAP2 ACAP3 ACAT1 ACAT2 ACBD3 ACBD4 ACBD5 ACBD7 ACCS ACD ACE ACE2 ACE3P ACER1 ACER2
ACER3 ACHE ACIN1 ACKR1 ACKR2 ACKR5 ACLY ACO1 ACO2 ACOT11 ACOT12 ACOT13 ACOT2 ACOT6 ACOT7 ACOT8 ACOT9 ACOX1 ACOX2 ACOX3 ACOXL ACP1 ACP2 ACP3 ACP5
ACP6 ACP7 ACR ACRBP ACRV1 ACSBG1 ACSBG2 ACSF2 ACSF3 ACSL1 ACSL3 ACSL4 ACSL5 ACSL6 ACSL6-AS1 ACSM1 ACSM3 ACSM4 ACSM5 ACSM6 ACSS1 ACSS2 ACSS3 ACTA2 ACTB
ACTBP14 ACTC1 ACTE1P ACTG1 ACTG1P12 ACTG1P25 ACTG2 ACTL10 ACTL6A ACTL6B ACTL7B ACTL8 ACTMAP ACTN1 ACTN1-DT ACTN2 ACTN3 ACTN4 ACTN4P1 ACTP1 ACTR10 ACTR1A ACTR1B ACTR2 ACTR3
ACTR3-AS1 ACTR3B ACTR3C ACTR5 ACTR6 ACTR8 ACTRT2 ACVR1 ACVR1B ACVR1C ACVR2A ACVR2B ACVR2B-AS1 ACVRL1 ACY1 ACY3 ACYP1 ACYP2 AD000671.3 ADA ADA2 ADAD1 ADAD1P2 ADAD2-AS1 ADAM10
ADAM11 ADAM12 ADAM15 ADAM17 ADAM18 ADAM19 ADAM1B ADAM2 ADAM21P1 ADAM22 ADAM23 ADAM24P ADAM28 ADAM29 ADAM30 ADAM32 ADAM33 ADAM3A ADAM5 ADAM8 ADAM9 ADAMDEC1 ADAMTS1 ADAMTS10 ADAMTS12
ADAMTS14 ADAMTS15 ADAMTS16-AS1 ADAMTS16-DT ADAMTS17 ADAMTS18 ADAMTS19 ADAMTS2 ADAMTS20 ADAMTS3 ADAMTS4 ADAMTS5 ADAMTS6 ADAMTS7 ADAMTS7P1 ADAMTS7P3 ADAMTS7P4 ADAMTS8 ADAMTS9 ADAMTS9-AS1 ADAMTS9-AS2 ADAMTSL1 ADAMTSL2 ADAMTSL3 ADAMTSL4
ADAMTSL4-AS2 ADAMTSL5 ADAP1 ADAP2 ADAR ADARB1 ADARB2 ADARB2-AS1 ADAT1 ADAT2 ADAT3 ADCK1 ADCK2 ADCK5 ADCY1 ADCY10 ADCY10P1 ADCY2 ADCY3 ADCY4 ADCY5 ADCY6 ADCY6-DT ADCY7 ADCY8
ADCY9 ADCYAP1 ADCYAP1R1 ADD1 ADD2 ADD3 ADD3-AS1 ADGB ADGB-DT ADGRA2 ADGRA3 ADGRA3P1 ADGRB1 ADGRB2 ADGRB3 ADGRD1 ADGRD2 ADGRE2 ADGRE3 ADGRE5 ADGRF1 ADGRF3 ADGRF4 ADGRF5 ADGRF5P1
ADGRG1 ADGRG2 ADGRG3 ADGRG5 ADGRG6 ADGRG7 ADGRL1 ADGRL1-AS1 ADGRL2 ADGRL3 ADGRL4 ADGRV1 ADH1B ADH4 ADH5 ADH5P2 ADH5P3 ADH6 ADH7 ADHFE1 ADI1 ADIG ADIPOQ ADIPOR1 ADIPOR2
ADISSP ADK ADM ADM2 ADM5 ADNP ADNP2 ADO ADORA1 ADORA2A ADORA2A-AS1 ADORA2B ADORA3 ADPGK ADPGK-AS1 ADPRH ADPRHL1 ADPRM ADPRS ADRA1A ADRA1B ADRA1D ADRA2A ADRA2B ADRA2C
ADRB1 ADRB2 ADRB3 ADRM1 ADSL ADSS1 ADSS2 ADTRP AEBP1 AEBP2 AEN AF015720.1 AF038458.2 AF064858.3 AF064860.1 AF067845.1 AF067845.5 AF099810.1 AF106564.1 AF107885.2 AF111167.1 AF111169.2 AF111169.3 AF121898.1 AF123462.1
AF124730.1 AF127936.1 AF129075.2 AF129408.1 AF131216.4 AF186192.1 AF213884.3 AF230666.1 AF230666.2 AF233439.2 AF235103.1 AF241728.1 AF279873.3 AF287957.1 AFAP1 AFAP1-AS1 AFAP1L1 AFAP1L2 AFDN AFF1 AFF2 AFF3 AFF4 AFF4-DT AFG1L
AFG2A AFG2B AFG3L1P AFG3L2 AFM AFMID AFP AFTPH AGA AGA-DT AGAP1 AGAP1-IT1 AGAP11 AGAP2 AGAP3 AGAP6 AGBL1 AGBL1-AS1 AGBL2 AGBL3 AGBL4 AGBL4-AS1 AGBL5 AGBL5-AS1 AGER
AGFG1 AGFG2 AGGF1 AGGF1P4 AGGF1P7 AGGF1P8 AGK AGK-DT AGL AGMAT AGMO AGO1 AGO2 AGO3 AGO4 AGPAT1 AGPAT2 AGPAT3 AGPAT4 AGPAT4-IT1 AGPAT5 AGPAT5P1 AGPS AGPS-DT AGR2
AGRN AGT AGTPBP1 AGTR1 AGTRAP AGXT2 AHCTF1 AHCY AHCYL1 AHCYL2 AHCYP2 AHCYP4 AHCYP5 AHCYP7 AHDC1 AHI1 AHI1-DT AHNAK AHNAK2 AHR AHRR AHSA1 AHSA2P AHSP AICDA
AIDA AIDAP2 AIF1 AIF1L AIFM1 AIFM2 AIFM3 AIG1 AIM2 AIMP1 AIMP2 AIP AIPL1 AIRE AIRIM AJ003147.2 AJ009632.2 AJ011931.1 AJ239318.1 AJAP1 AJM1 AJUBA AK1 AK2 AK3
AK3P3 AK3P4 AK4 AK4P5 AK5 AK6 AK7 AK8 AK9 AKAIN1 AKAP1 AKAP1-DT AKAP10 AKAP11 AKAP12 AKAP13 AKAP17A AKAP19 AKAP2 AKAP3 AKAP5 AKAP6 AKAP7 AKAP8 AKAP8L
AKAP8P1 AKAP9 AKIP1 AKIRIN1 AKIRIN2 AKNA AKNAD1 AKR1A1 AKR1B1 AKR1B15 AKR1B1P1 AKR1C1 AKR1C2 AKR1C3 AKR1C8 AKR1D1 AKR1E2 AKR7A2 AKR7A3 AKR7L AKT1 AKT1S1 AKT2 AKT3 AKT3-IT1
AKTIP AL008635.1 AL008636.1 AL008718.2 AL008723.1 AL008729.2 AL009181.1 AL020994.1 AL020994.3 AL020996.1 AL020996.3 AL020997.2 AL021391.1 AL021408.1 AL021578.1 AL021707.3 AL021707.5 AL021707.7 AL021878.2 AL022067.1 AL022157.1 AL022310.1 AL022313.2 AL022313.3 AL022313.4
AL022315.1 AL022318.1 AL022323.2 AL022328.1 AL022328.3 AL022329.3 AL022396.1 AL023803.3 AL023806.1 AL023806.2 AL023881.1 AL031123.2 AL031186.1 AL031274.1 AL031275.1 AL031280.1 AL031281.2 AL031429.2 AL031432.1 AL031432.3 AL031587.2 AL031587.3 AL031587.4 AL031595.2 AL031595.3
AL031598.1 AL031599.1 AL031600.2 AL031600.3 AL031651.1 AL031665.2 AL031666.3 AL031667.3 AL031674.1 AL031710.2 AL031714.1 AL031733.2 AL031768.1 AL031775.1 AL031775.2 AL031848.1 AL031848.2 AL031963.1 AL033379.1 AL033384.1 AL033504.1 AL033528.2 AL034349.1 AL034374.1 AL034376.2
AL034397.2 AL034428.1 AL034548.1 AL034550.1 AL035078.3 AL035250.2 AL035404.2 AL035409.1 AL035420.1 AL035420.2 AL035420.3 AL035427.1 AL035458.2 AL035461.2 AL035701.1 AL035706.1 AL049536.1 AL049552.1 AL049569.1 AL049594.1 AL049597.2 AL049612.1 AL049646.1 AL049651.2 AL049747.1
AL049775.2 AL049775.3 AL049780.2 AL049794.2 AL049796.1 AL049812.2 AL049833.2 AL049836.1 AL049836.2 AL049840.4 AL049840.5 AL049840.6 AL049871.1 AL049874.3 AL050320.1 AL050338.1 AL050343.2 AL050344.1 AL050402.1 AL050403.2 AL050404.1 AL078581.3 AL078599.2 AL078605.1 AL080251.1
AL080276.2 AL080317.1 AL096677.2 AL096701.3 AL096814.1 AL096828.1 AL096828.3 AL109614.1 AL109659.2 AL109741.3 AL109807.1 AL109811.4 AL109837.2 AL109914.1 AL109935.1 AL109945.1 AL109954.1 AL109954.2 AL109976.1 AL110115.1 AL110115.2 AL110292.1 AL110504.1 AL117190.2 AL117328.2
AL117332.1 AL117335.1 AL117348.1 AL117378.2 AL117379.1 AL118508.2 AL118522.1 AL118558.3 AL121578.3 AL121583.1 AL121584.1 AL121612.1 AL121652.1 AL121672.1 AL121757.2 AL121757.3 AL121759.1 AL121759.2 AL121760.1 AL121761.1 AL121768.1 AL121772.2 AL121781.1 AL121790.2 AL121796.1
AL121820.2 AL121829.2 AL121839.2 AL121845.4 AL121852.1 AL121885.1 AL121890.3 AL121890.5 AL121894.2 AL121901.1 AL121906.1 AL121910.1 AL121929.1 AL121944.1 AL121985.1 AL121987.1 AL121988.1 AL121992.2 AL121999.1 AL122008.1 AL122010.1 AL122017.1 AL122023.1 AL122034.1 AL122035.2
AL122125.1 AL132642.1 AL132655.3 AL132656.3 AL132657.2 AL132711.1 AL132712.1 AL132765.2 AL132796.1 AL132801.1 AL132822.1 AL132857.1 AL133163.2 AL133215.1 AL133215.3 AL133230.1 AL133240.1 AL133243.2 AL133243.3 AL133245.1 AL133247.1 AL133255.1 AL133268.2 AL133268.3 AL133297.1
AL133299.1 AL133304.1 AL133304.2 AL133304.3 AL133330.1 AL133343.1 AL133346.1 AL133353.1 AL133371.1 AL133372.2 AL133387.1 AL133396.2 AL133406.3 AL133410.1 AL133410.2 AL133445.2 AL133453.1 AL133457.1 AL133467.2 AL133481.1 AL133499.1 AL133520.1 AL133551.1 AL133553.1 AL135786.2
AL135818.1 AL135818.2 AL135878.1 AL135902.2 AL135905.1 AL135908.1 AL135924.2 AL135934.1 AL135937.1 AL135960.1 AL135999.3 AL136038.2 AL136099.1 AL136115.1 AL136115.2 AL136131.2 AL136131.3 AL136141.1 AL136164.4 AL136172.1 AL136181.1 AL136221.1 AL136298.1 AL136301.1 AL136307.1
AL136309.4 AL136361.1 AL136376.1 AL136501.1 AL136531.1 AL136537.1 AL136964.1 AL136982.2 AL136982.7 AL136985.2 AL136987.1 AL137001.1 AL137003.2 AL137009.1 AL137024.1 AL137026.1 AL137060.3 AL137071.1 AL137078.1 AL137127.1 AL137230.1 AL137246.2 AL137779.1 AL137796.1 AL137798.1
AL137802.1 AL137802.2 AL137856.1 AL138686.1 AL138690.1 AL138731.1 AL138760.1 AL138762.1 AL138767.1 AL138767.2 AL138820.1 AL138831.1 AL138831.2 AL138885.2 AL138895.1 AL138899.1 AL138900.2 AL138916.1 AL138916.2 AL138918.1 AL138966.2 AL138995.1 AL139021.1 AL139035.1 AL139099.1
AL139099.4 AL139120.1 AL139124.1 AL139130.1 AL139142.1 AL139161.1 AL139193.1 AL139230.1 AL139241.1 AL139246.1 AL139246.4 AL139246.5 AL139280.1 AL139286.2 AL139287.1 AL139288.1 AL139317.3 AL139350.1 AL139384.2 AL139393.2 AL139407.1 AL139412.1 AL139420.2 AL139424.1 AL139807.1
AL157359.1 AL157371.1 AL157373.2 AL157392.3 AL157392.4 AL157392.5 AL157400.3 AL157400.5 AL157413.1 AL157414.2 AL157709.1 AL157762.1 AL157813.1 AL157831.2 AL157832.2 AL157888.1 AL157904.1 AL157932.1 AL157937.1 AL158032.2 AL158055.1 AL158071.4 AL158071.5 AL158147.1 AL158151.3
AL158151.4 AL158152.2 AL158163.2 AL158206.1 AL158207.2 AL158211.2 AL158211.3 AL158817.1 AL158832.1 AL158834.1 AL158835.2 AL158847.1 AL159153.1 AL159169.3 AL159972.1 AL160004.1 AL160006.1 AL160163.1 AL160291.1 AL160313.1 AL160396.1 AL160408.2 AL160408.3 AL160411.1 AL161421.1
AL161457.1 AL161640.1 AL161645.1 AL161668.1 AL161668.4 AL161725.2 AL161729.1 AL161729.2 AL161729.4 AL161756.1 AL161772.1 AL161785.2 AL161785.3 AL161891.1 AL161896.1 AL161908.2 AL161909.2 AL161937.1 AL162151.1 AL162171.1 AL162231.2 AL162258.2 AL162274.1 AL162311.3 AL162385.2
AL162386.2 AL162391.1 AL162400.1 AL162412.1 AL162424.1 AL162426.1 AL162430.2 AL162431.1 AL162497.1 AL162574.1 AL162582.1 AL162591.2 AL162595.2 AL162713.1 AL162724.1 AL162726.1 AL162734.1 AL163192.1 AL163974.1 AL352979.2 AL352984.1 AL353052.2 AL353581.1 AL353597.1 AL353613.1
AL353615.1 AL353622.2 AL353658.2 AL353681.1 AL353699.1 AL353708.1 AL353708.3 AL353732.1 AL353740.1 AL353771.1 AL353801.1 AL353801.3 AL353803.2 AL353803.4 AL353803.5 AL353804.2 AL353811.1 AL354726.1 AL354760.1 AL354794.1 AL354811.1 AL354813.1 AL354824.1 AL354861.2 AL354892.1
AL354893.2 AL354919.1 AL354919.2 AL354984.2 AL355001.2 AL355073.1 AL355075.3 AL355075.4 AL355097.1 AL355102.3 AL355112.1 AL355297.2 AL355297.3 AL355303.1 AL355306.2 AL355310.3 AL355376.1 AL355472.2 AL355482.1 AL355483.2 AL355490.2 AL355526.1 AL355581.1 AL355810.1 AL355870.1
AL355922.4 AL355974.1 AL355994.3 AL356017.1 AL356133.2 AL356289.1 AL356299.2 AL356309.1 AL356364.1 AL356414.1 AL356441.1 AL356488.2 AL356489.1 AL356580.1 AL356740.1 AL356753.1 AL356859.1 AL356966.1 AL357033.1 AL357033.3 AL357054.3 AL357054.4 AL357078.1 AL357078.2 AL357127.1
AL357140.2 AL357314.1 AL357514.1 AL357518.1 AL357568.2 AL357673.2 AL357793.1 AL357833.1 AL357873.1 AL357874.2 AL357936.1 AL358072.1 AL358115.1 AL358215.1 AL358332.1 AL358334.1 AL358394.1 AL358472.4 AL358473.1 AL358613.2 AL358781.1 AL358790.1 AL358933.1 AL359081.1 AL359091.3
AL359091.4 AL359091.5 AL359182.1 AL359258.2 AL359317.1 AL359397.1 AL359475.1 AL359532.1 AL359551.1 AL359636.1 AL359636.2 AL359643.2 AL359706.1 AL359710.1 AL359711.2 AL359715.1 AL359715.3 AL359745.1 AL359752.1 AL359764.1 AL359771.1 AL359792.1 AL359878.1 AL359880.1 AL359915.1
AL359921.1 AL360012.1 AL360091.2 AL360157.1 AL360169.1 AL360181.1 AL360182.2 AL360267.1 AL360268.1 AL360268.2 AL360270.3 AL365181.4 AL365184.1 AL365205.3 AL365255.1 AL365273.1 AL365295.1 AL365318.1 AL365356.1 AL365436.2 AL389885.1 AL390037.1 AL390066.1 AL390195.1 AL390208.1
AL390294.1 AL390719.2 AL390760.1 AL390763.1 AL390778.2 AL390816.2 AL390835.1 AL390860.1 AL390866.1 AL390961.2 AL391069.1 AL391069.3 AL391095.3 AL391119.1 AL391262.1 AL391335.1 AL391336.1 AL391421.1 AL391422.3 AL391497.1 AL391704.1 AL391704.2 AL391834.1 AL391834.2 AL391863.1
AL391863.2 AL391869.1 AL391988.1 AL392023.1 AL392046.1 AL392083.1 AL392086.1 AL392172.1 AL392183.1 AL441943.1 AL441943.2 AL442067.1 AL442125.1 AL442128.2 AL442638.1 AL445123.1 AL445193.2 AL445218.1 AL445237.1 AL445248.1 AL445288.1 AL445307.1 AL445309.1 AL445430.2 AL445471.2
AL445490.1 AL445531.1 AL445645.1 AL445685.1 AL445933.2 AL449266.1 AL449423.1 AL450003.1 AL450313.1 AL450327.1 AL450344.1 AL450344.2 AL450344.3 AL450345.1 AL450426.1 AL450468.1 AL450468.2 AL450469.1 AL450990.1 AL450992.1 AL451007.2 AL451049.1 AL451069.2 AL451085.1 AL499627.1
AL499627.2 AL512274.1 AL512288.1 AL512310.2 AL512347.1 AL512357.1 AL512380.1 AL512380.2 AL512408.1 AL512444.1 AL512488.1 AL512506.1 AL512598.1 AL512604.3 AL512625.2 AL512652.1 AL512662.1 AL512785.1 AL512791.1 AL513122.2 AL513211.1 AL513218.1 AL513304.1 AL513314.1 AL513314.2
AL513320.1 AL513321.2 AL513323.1 AL513324.1 AL513327.1 AL513327.3 AL513412.1 AL513523.3 AL513523.4 AL583722.1 AL583722.2 AL583722.3 AL583803.1 AL583810.2 AL583839.1 AL583852.1 AL583859.1 AL589182.1 AL589642.2 AL589745.2 AL589843.1 AL589923.1 AL589935.1 AL589990.1 AL590068.2
AL590133.1 AL590227.1 AL590302.1 AL590378.1 AL590385.1 AL590438.1 AL590666.3 AL590705.1 AL590714.1 AL590723.1 AL590730.1 AL590787.1 AL590822.1 AL590867.1 AL591167.1 AL591212.1 AL591222.1 AL591623.1 AL591684.1 AL591686.1 AL591742.2 AL591845.1 AL591848.3 AL592071.1 AL592114.3
AL592146.1 AL592166.1 AL592211.1 AL592295.4 AL592431.1 AL592431.2 AL592464.1 AL592466.1 AL592494.1 AL592494.2 AL596094.1 AL596188.1 AL596202.1 AL596244.1 AL596247.1 AL596325.2 AL596442.2 AL603756.1 AL603832.1 AL603839.1 AL603840.1 AL604028.1 AL606468.1 AL606491.1 AL606519.1
AL606534.1 AL606537.1 AL606760.2 AL606970.1 AL627171.1 AL645465.1 AL645608.1 AL645608.2 AL645608.4 AL645608.7 AL645608.8 AL645924.1 AL645939.4 AL645941.1 AL645941.3 AL662791.1 AL662797.1 AL662844.3 AL662844.4 AL662884.1 AL663074.1 AL669970.2 AL670729.2 AL683807.2 AL683813.1
AL683887.1 AL691403.2 AL691432.2 AL691482.3 AL691515.2 AL713866.1 AL713965.1 AL731533.1 AL731555.1 AL731563.2 AL731575.1 AL731577.1 AL731577.2 AL732292.2 AL732314.6 AL732323.1 AL732437.1 AL807740.1 AL807752.5 AL807761.3 AL928654.2 AL929236.1 ALAD ALAS1 ALAS2
ALB ALCAM ALDH16A1 ALDH18A1 ALDH1A1 ALDH1A2 ALDH1A3 ALDH1A3-AS1 ALDH1B1 ALDH1L1 ALDH1L1-AS2 ALDH1L2 ALDH2 ALDH3A1 ALDH3A2 ALDH3B1 ALDH3B2 ALDH4A1 ALDH5A1 ALDH6A1 ALDH7A1 ALDH7A1P2 ALDH8A1 ALDH9A1 ALDOA
ALDOB ALDOC ALG1 ALG10 ALG10B ALG11 ALG12 ALG13 ALG14 ALG1L10P ALG1L2 ALG1L5P ALG1L8P ALG1L9P ALG2 ALG3 ALG5 ALG6 ALG8 ALG9 ALK ALKAL1 ALKAL2 ALKBH1 ALKBH2
ALKBH3 ALKBH3-AS1 ALKBH4 ALKBH5 ALKBH6 ALKBH7 ALKBH8 ALLC ALMS1 ALMS1P1 ALOX12 ALOX12B ALOX12P2 ALOX15 ALOX15B ALOX5 ALOX5AP ALOXE3 ALPG ALPI ALPK1 ALPK2 ALPK2-AS1 ALPL ALS2
ALS2CL ALX3 ALX4 ALYREF AMACR AMANZI AMBP AMBRA1 AMD1 AMDHD1 AMDHD2 AMELX AMER1 AMER2 AMER3 AMFR AMH AMHR2 AMIGO1 AMIGO2 AMIGO3 AMMECR1 AMMECR1L AMN AMN1
AMN1-AS1 AMOT AMOTL1 AMOTL2 AMPD1 AMPD2 AMPD3 AMPH AMT AMTN AMY2A AMY2B AMZ1 AMZ2 AMZ2P1 AMZ2P2 ANAPC1 ANAPC10 ANAPC11 ANAPC13 ANAPC15 ANAPC15P2 ANAPC16 ANAPC2 ANAPC4
ANAPC5 ANAPC7 ANG ANGEL1 ANGEL2 ANGPT1 ANGPT2 ANGPTL1 ANGPTL2 ANGPTL3 ANGPTL4 ANGPTL5 ANGPTL6 ANGPTL7 ANGPTL8 ANHX ANK1 ANK2 ANK3 ANKAR ANKDD1A ANKDD1B ANKEF1 ANKFN1 ANKFY1
ANKH ANKHD1 ANKHD1-DT ANKHD1-EIF4EBP3 ANKIB1 ANKK1 ANKLE1 ANKLE2 ANKMY1 ANKMY2 ANKRA2 ANKRD1 ANKRD10 ANKRD11 ANKRD11-AS2 ANKRD11-AS3 ANKRD11-DT ANKRD12 ANKRD13A ANKRD13B ANKRD13C ANKRD13C-DT ANKRD13D ANKRD16 ANKRD17
ANKRD17-DT ANKRD18B ANKRD18EP ANKRD19P ANKRD2 ANKRD20A11P ANKRD20A3P ANKRD20A5P ANKRD20A8P ANKRD22 ANKRD23 ANKRD24 ANKRD26 ANKRD26P4 ANKRD27 ANKRD28 ANKRD29 ANKRD30B ANKRD31 ANKRD33 ANKRD33B ANKRD33BP1 ANKRD34A ANKRD34B ANKRD35
ANKRD36 ANKRD36B ANKRD36BP2 ANKRD36C ANKRD37 ANKRD39 ANKRD40 ANKRD40CL ANKRD42 ANKRD42-DT ANKRD44 ANKRD44-AS1 ANKRD44-IT1 ANKRD45 ANKRD46 ANKRD49 ANKRD49P2 ANKRD50 ANKRD52 ANKRD53 ANKRD54 ANKRD55 ANKRD55-AS1 ANKRD6 ANKRD60
ANKRD61 ANKRD62 ANKRD62P1 ANKRD63 ANKRD7 ANKRD9 ANKS1A ANKS1B ANKS3 ANKS6 ANKUB1 ANKZF1 ANLN ANO1 ANO10 ANO2 ANO3 ANO4 ANO6 ANO7 ANO8 ANO9 ANP32A ANP32AP1 ANP32B
ANP32BP1 ANP32E ANPEP ANTKMT ANTXR1 ANTXR2 ANXA1 ANXA11 ANXA13 ANXA2 ANXA2R ANXA2R-AS1 ANXA3 ANXA4 ANXA5 ANXA6 ANXA7 ANXA9 AOAH AOAH-IT1 AOC1 AOC2 AOC4P AOPEP AOX1
AOX2P AP000146.1 AP000240.1 AP000255.1 AP000282.1 AP000317.1 AP000347.2 AP000350.5 AP000424.2 AP000426.1 AP000432.1 AP000439.3 AP000474.1 AP000477.1 AP000487.2 AP000593.3 AP000640.1 AP000688.3 AP000692.2 AP000721.2 AP000755.2 AP000757.2 AP000763.4 AP000769.2 AP000777.1
AP000781.1 AP000785.1 AP000786.1 AP000808.1 AP000821.1 AP000842.1 AP000864.1 AP000873.3 AP000873.4 AP000879.1 AP000892.1 AP000893.2 AP000894.3 AP000894.4 AP000907.2 AP000911.1 AP000915.1 AP000915.2 AP000919.4 AP000936.1 AP000943.1 AP000944.1 AP000997.2 AP000997.3 AP001005.3
AP001007.3 AP001011.1 AP001020.1 AP001021.2 AP001021.3 AP001025.1 AP001029.1 AP001033.2 AP001046.1 AP001062.1 AP001062.2 AP001062.3 AP001063.1 AP001094.1 AP001094.2 AP001099.1 AP001107.2 AP001107.3 AP001107.4 AP001107.5 AP001160.2 AP001160.3 AP001160.4 AP001172.2 AP001178.1
AP001178.2 AP001178.3 AP001180.2 AP001180.4 AP001189.3 AP001189.4 AP001189.5 AP001208.1 AP001266.1 AP001266.2 AP001267.1 AP001267.2 AP001267.4 AP001269.4 AP001271.1 AP001330.4 AP001363.2 AP001372.1 AP001381.1 AP001412.1 AP001429.1 AP001432.1 AP001434.1 AP001437.1 AP001439.1
AP001442.1 AP001453.1 AP001453.2 AP001469.2 AP001469.3 AP001476.2 AP001496.2 AP001596.1 AP001599.1 AP001610.3 AP001619.1 AP001619.2 AP001625.1 AP001625.2 AP001626.1 AP001628.1 AP001775.2 AP001781.1 AP001893.1 AP001893.3 AP001922.3 AP001922.6 AP001970.1 AP001972.1 AP001972.2
AP001972.4 AP001999.1 AP002336.1 AP002336.2 AP002340.1 AP002358.1 AP002360.2 AP002360.3 AP002383.2 AP002433.1 AP002478.2 AP002761.4 AP002770.1 AP002802.1 AP002807.1 AP002812.2 AP002815.1 AP002840.1 AP002840.2 AP002856.1 AP002856.2 AP002856.3 AP002907.1 AP003025.1 AP003031.1
AP003059.2 AP003064.2 AP003066.1 AP003068.1 AP003068.3 AP003071.1 AP003071.4 AP003086.1 AP003086.2 AP003096.1 AP003100.1 AP003119.1 AP003119.3 AP003123.1 AP003170.4 AP003174.1 AP003174.2 AP003306.2 AP003354.2 AP003355.2 AP003385.3 AP003392.4 AP003396.3 AP003400.1 AP003419.2
AP003419.3 AP003465.2 AP003467.1 AP003469.3 AP003471.1 AP003472.2 AP003476.1 AP003486.1 AP003498.1 AP003500.1 AP003555.1 AP003555.2 AP003680.1 AP003717.1 AP003718.1 AP003774.1 AP003785.1 AP003900.1 AP004550.1 AP004609.1 AP004609.3 AP005057.1 AP005120.1 AP005131.1 AP005131.2
AP005131.3 AP005131.4 AP005136.3 AP005137.2 AP005202.1 AP005202.2 AP005203.1 AP005242.1 AP005242.3 AP005262.2 AP005264.1 AP005264.4 AP005271.1 AP005273.1 AP005329.3 AP005357.1 AP005432.1 AP005432.2 AP005482.3 AP005899.1 AP006219.1 AP006248.4 AP006259.1 AP006287.2 AP006333.1
AP006333.2 AP006545.1 AP006545.2 AP006547.1 AP006565.1 AP006621.1 AP006621.4 AP006623.1 AP006748.1 AP007216.1 AP1AR AP1B1 AP1B1P1 AP1G1 AP1G2 AP1M1 AP1S1 AP1S2 AP1S3 AP2A1 AP2A2 AP2B1 AP2M1 AP2S1 AP3B1
AP3B2 AP3D1 AP3M1 AP3M2 AP3S1 AP3S1P1 AP3S2 AP4B1 AP4E1 AP4M1 AP4S1 AP5B1 AP5M1 AP5S1 AP5Z1 APAF1 APBA1 APBA2 APBA3 APBB1 APBB1IP APBB2 APBB3 APC APC2
APCDD1 APCDD1L-DT APCS APEH APEX1 APEX2 APH1A APH1B API5 APIP APLF APLN APLNR APLP1 APLP2 APMAP APOA4 APOA5 APOB APOBEC3B APOBEC3C APOBEC3D APOBEC3F APOBEC3G APOBEC3H
APOBEC4 APOBR APOC1 APOC1P1 APOC3 APOD APOE APOF APOH APOL1 APOL2 APOL3 APOL4 APOLD1 APOLTP APOM APOO APOOL APP APP-DT APPBP2 APPL1 APPL2 APRG1 APRT
APTR APTX AQP1 AQP10 AQP11 AQP2 AQP3 AQP4 AQP4-AS1 AQP5 AQP5-AS1 AQP6 AQP7 AQP8 AQR AR ARAF ARAP1 ARAP1-AS2 ARAP2 ARAP2-AS1 ARAP3 ARB2A ARC ARCN1
AREG AREL1 ARF1 ARF3 ARF4 ARF5 ARF6 ARFGAP1 ARFGAP2 ARFGAP3 ARFGEF1 ARFGEF1-DT ARFGEF2 ARFGEF3 ARFIP1 ARFIP2 ARFRP1 ARG1 ARG2 ARGLU1 ARHGAP1 ARHGAP10 ARHGAP11A ARHGAP11B-DT ARHGAP12
ARHGAP15 ARHGAP17 ARHGAP18 ARHGAP20 ARHGAP21 ARHGAP22 ARHGAP23 ARHGAP24 ARHGAP25 ARHGAP26 ARHGAP26-AS1 ARHGAP27 ARHGAP27P1-BPTFP1-KPNA2P3 ARHGAP28 ARHGAP29 ARHGAP29-AS1 ARHGAP30 ARHGAP31 ARHGAP31-AS1 ARHGAP32 ARHGAP33 ARHGAP35 ARHGAP36 ARHGAP39 ARHGAP4
ARHGAP40 ARHGAP42 ARHGAP42-AS1 ARHGAP44 ARHGAP44-AS1 ARHGAP45 ARHGAP5 ARHGAP6 ARHGAP8 ARHGAP9 ARHGDIA ARHGDIB ARHGDIG ARHGEF1 ARHGEF10 ARHGEF10L ARHGEF11 ARHGEF12 ARHGEF15 ARHGEF16 ARHGEF17 ARHGEF17-AS1 ARHGEF18 ARHGEF19 ARHGEF19-AS1
ARHGEF2 ARHGEF2-AS1 ARHGEF2-AS2 ARHGEF25 ARHGEF26 ARHGEF26-AS1 ARHGEF28 ARHGEF3 ARHGEF33 ARHGEF37 ARHGEF38 ARHGEF39 ARHGEF4 ARHGEF40 ARHGEF6 ARHGEF7 ARHGEF7-AS2 ARHGEF9 ARID1A ARID1B ARID2 ARID3A ARID3B ARID3C ARID4A
ARID4B ARID5A ARID5B ARIH1 ARIH2 ARIH2OS ARK2C ARK2N ARL1 ARL10 ARL11 ARL13A ARL13B ARL14 ARL14EP ARL14EPL ARL14EPP1 ARL15 ARL16 ARL17A ARL2 ARL2-SNX15 ARL2BP ARL2BPP5 ARL2BPP6
ARL3 ARL4A ARL4D ARL5A ARL5AP3 ARL5B ARL5C ARL6 ARL6IP1 ARL6IP4 ARL6IP5 ARL6IP6 ARL8A ARL8B ARL8BP1 ARL9 ARLNC1 ARMC1 ARMC10 ARMC12 ARMC2 ARMC3 ARMC5 ARMC6 ARMC7
ARMC8 ARMC9 ARMCX2 ARMCX3 ARMCX4 ARMCX5 ARMCX5-GPRASP2 ARMCX6 ARMH1 ARMH3 ARMH4 ARNT ARNT2 ARNT2-AS3 ARPC1A ARPC1B ARPC1BP1 ARPC2 ARPC3 ARPC4 ARPC4-TTLL3 ARPC5 ARPC5L ARPIN ARPIN-AP3S2
ARPP19 ARPP21 ARRB1 ARRB2 ARRDC1 ARRDC1-AS1 ARRDC2 ARRDC3 ARRDC3-AS1 ARRDC4 ARSA ARSB ARSD ARSF ARSG ARSI ARSJ ARSK ART1 ART2BP ART3 ART4 ART5 ARTN ARV1
ARVCF ASAH1 ASAH2 ASAH2B ASAP1 ASAP2 ASAP3 ASB1 ASB10 ASB12 ASB13 ASB14 ASB15-AS1 ASB16 ASB16-AS1 ASB18 ASB2 ASB5 ASB6 ASB7 ASB8 ASB9 ASCC1 ASCC2 ASCC3
ASCL1 ASCL3 ASCL4 ASCL5 ASF1A ASF1B ASGR1 ASGR2 ASH1L ASH2L ASIC1 ASIC2 ASIC3 ASIP ASL ASMER1 ASNS ASNSD1 ASNSP3 ASPA ASPDH ASPG ASPH ASPHD1 ASPHD2
ASPM ASPNAT ASPSCR1 ASRGL1 ASS1 ASS1P1 ASS1P12 ASS1P14 ASS1P3 ASTE1 ASTILCS ASTL ASTN1 ASTN2 ASTN2-AS1 ASXL1 ASXL2 ASXL3 ASZ1 ATAD1 ATAD2 ATAD2B ATAD3A ATAD3B ATAD5
ATAT1 ATCAY ATE1 ATF1 ATF2 ATF3 ATF4 ATF5 ATF6 ATF6-DT ATF6B ATF7 ATF7-NPFF ATF7IP ATF7IP2 ATG10 ATG101 ATG12 ATG13 ATG14 ATG16L1 ATG16L2 ATG2A ATG2B ATG3
ATG4A ATG4B ATG4C ATG4D ATG5 ATG7 ATG9A ATG9B ATIC ATL1 ATL2 ATL3 ATM ATMIN ATN1 ATOH7 ATOH8 ATOSA ATOSB ATOSBP1 ATOX1 ATP10A ATP10B ATP10D ATP11A
ATP11B ATP11C ATP12A ATP13A1 ATP13A2 ATP13A3 ATP13A4 ATP13A5 ATP1A1 ATP1A1-AS1 ATP1A2 ATP1A3 ATP1A4 ATP1B1 ATP1B2 ATP1B3 ATP23 ATP2A1 ATP2A1-AS1 ATP2A2 ATP2A3 ATP2B1 ATP2B1-AS1 ATP2B2 ATP2B2-IT1
ATP2B4 ATP2C1 ATP2C2 ATP4A ATP5F1A ATP5F1AP4 ATP5F1B ATP5F1BP1 ATP5F1C ATP5F1D ATP5F1E ATP5IF1 ATP5MC1 ATP5MC2 ATP5MC3 ATP5ME ATP5MF ATP5MF-PTCD1 ATP5MFP2 ATP5MG ATP5MJ ATP5MK ATP5PB ATP5PBP1 ATP5PBP8
ATP5PD ATP5PDP1 ATP5PF ATP5PFP4 ATP5PO ATP6AP1 ATP6AP1-DT ATP6AP2 ATP6V0A1 ATP6V0A2 ATP6V0A4 ATP6V0B ATP6V0C ATP6V0CP3 ATP6V0D1 ATP6V0D1-DT ATP6V0D2 ATP6V0E1 ATP6V0E1P1 ATP6V0E2 ATP6V0E2-AS1 ATP6V1A ATP6V1B1 ATP6V1B1-AS1 ATP6V1B2
ATP6V1C1 ATP6V1C2 ATP6V1D ATP6V1E1 ATP6V1E2 ATP6V1F ATP6V1FP1 ATP6V1G1 ATP6V1G1P4 ATP6V1G2 ATP6V1G2-DDX39B ATP6V1H ATP7A ATP7B ATP7BP1 ATP8A1 ATP8A2 ATP8B1 ATP8B1-AS1 ATP8B2 ATP8B3 ATP8B4 ATP8B4-AS1 ATP8B5P ATP9A
ATP9B ATPAF1 ATPAF2 ATPSCKMT ATR ATRAID ATRN ATRNL1 ATRX ATXN1 ATXN10 ATXN1L ATXN2 ATXN2-AS ATXN2L ATXN3 ATXN7 ATXN7L1 ATXN7L2 ATXN7L3 ATXN7L3-AS1 ATXN7L3B ATXN8OS AUH AUNIP
AUP1 AURKA AURKAIP1 AURKB AURKBP1 AURKC AUTS2 AVEN AVIL AVL9 AVP AVPI1 AVPR1A AVPR1B AVPR1B-DT AVPR2 AWAT1 AWAT2 AXDND1 AXIN1 AXIN2 AXL AZGP1 AZGP1P1 AZGP1P2
AZI2 AZIN1 AZIN2 AZU1 B2M B3GALNT1 B3GALNT2 B3GALT1-AS1 B3GALT4 B3GALT5 B3GALT5-AS1 B3GALT6 B3GALT9 B3GAT1 B3GAT1-DT B3GAT2 B3GAT3 B3GLCT B3GNT2 B3GNT3 B3GNT4 B3GNT5 B3GNT6 B3GNT8 B3GNTL1P1
B3GNTL1P2 B4GALNT1 B4GALNT2 B4GALNT3 B4GALNT4 B4GALT1 B4GALT1-AS1 B4GALT2 B4GALT3 B4GALT4 B4GALT5 B4GALT6 B4GALT7 B4GAT1 B4GAT1-DT B9D1 B9D2 BAALC BAAT BABAM1 BABAM2 BACC1 BACE1 BACE1-AS BACE2
BACH1-IT1 BACH2 BAD BAG1 BAG2 BAG3 BAG4 BAG5 BAG6 BAHCC1 BAHD1 BAIAP2 BAIAP2-DT BAIAP2L1 BAIAP2L2 BAIAP3 BAK1 BALR6 BAMBI BANCR BANF1 BANF2 BANK1 BANP BAP1
BARD1 BARHL1 BARHL2 BARX1-DT BARX2 BASP1 BASP1-AS1 BATF BATF2 BATF3 BAX BAZ1A BAZ1A-AS1 BAZ1B BAZ2A BAZ2B BAZ2B-AS1 BBC3 BBIP1 BBLN BBLNP1 BBOF1 BBOX1 BBOX1-AS1 BBS1
BBS10 BBS12 BBS2 BBS4 BBS5 BBS7 BBS7-DT BBS9 BBX BCAM BCAN BCAN-AS2 BCAP29 BCAP31 BCAR1 BCAR3 BCAR4 BCAS1 BCAS2 BCAS3 BCAS4 BCAT1 BCAT2 BCCIP BCDIN3D
BCDIN3D-AS1 BCKDHA BCKDHB BCKDK BCL10 BCL11A BCL11B BCL2 BCL2A1 BCL2L1 BCL2L1-AS1 BCL2L10 BCL2L11 BCL2L12 BCL2L13 BCL2L14 BCL2L2 BCL2L2-PABPN1 BCL3 BCL6 BCL6B BCL7A BCL7B BCL7C BCL9
BCL9L BCLAF1 BCLAF1P2 BCLAF3 BCO1 BCO2 BCOR BCORL1 BCORP1 BCR BCRP2 BCRP3 BCRP4 BCRP8 BCS1L BCYRN1 BDH1 BDKRB1 BDKRB2 BDNF BDNF-AS BDP1 BEAN1 BECN1 BEGAIN
BEND3 BEND3P2 BEND4 BEND5 BEND6 BEND7 BEST1 BEST2 BEST3 BET1 BET1L BEX3 BEX4 BFAR BFSP1 BFSP2 BFSP2-AS1 BGLAP BHLHE22-AS1 BHLHE23 BHLHE40 BHLHE40-AS1 BHLHE41 BHMT BHMT2
BICC1 BICD1 BICD1-AS1 BICD1P1 BICD2 BICDL1 BICDL2 BICRA BICRA-AS2 BICRAL BID BIK BIN1 BIN2 BIN3 BIRC2 BIRC3 BIRC5 BIRC6 BIRC6-AS2 BIRC7 BISPR BIVM BKGD BLACAT1
BLACE BLCAP BLK BLM BLMH BLNK BLOC1S1 BLOC1S2 BLOC1S3 BLOC1S4 BLOC1S5 BLOC1S5-TXNDC5 BLOC1S6 BLTP1 BLTP2 BLTP3A BLTP3B BLTP3B-DT BLVRA BLVRB BLZF1 BMAL1 BMAL2 BMERB1 BMF
BMI1 BMP1 BMP10 BMP15 BMP2 BMP2K BMP2K-DT BMP3 BMP4 BMP6 BMP7 BMP8A BMP8B BMPER BMPR1A BMPR1B BMPR2 BMS1 BMS1P1 BMS1P4 BMS1P4-AGAP5 BMX BNC1 BNC2 BNC2-AS1
BNIP1 BNIP2 BNIP3 BNIP3L BNIP3P10 BNIP3P11 BNIP3P16 BNIP3P23 BNIP3P26 BNIP3P31 BNIP3P32 BNIP3P35 BNIP3P40 BNIP3P44 BNIP3P45 BNIP3P47 BNIP3P8 BNIPL BOC BOD1 BOD1L1 BOK BOLA1 BOLA2P3 BOLA3
BOLA3-DT BOLA3P4 BOLL BOP1 BORA BORCS5 BORCS6 BORCS7 BORCS8 BPGM BPHL BPI BPIFA1 BPIFA2 BPIFA3 BPIFA4P BPIFB1 BPIFB3 BPIFB4 BPIFB6 BPIFB9P BPIFC BPNT1 BPNT2 BPTF
BRAF BRAP BRAT1 BRCA1 BRCA2 BRCC3 BRD1 BRD10 BRD2 BRD3 BRD3OS BRD4 BRD7 BRD7P2 BRD8 BRD9 BRD9P1 BRDT BRF1 BRF2 BRI3 BRI3BP BRI3BPP1 BRI3P2 BRICD5
BRINP1 BRINP2 BRINP3 BRINP3-DT BRIP1 BRIX1 BRIX1P1 BRK1 BRME1 BRMS1 BRMS1L BROX BRPF1 BRPF3 BRSK1 BRSK2 BRWD1 BRWD1P3 BRWD3 BSCL2 BSDC1 BSG BSN BSN-DT BSND
BSPRY BST1 BST2 BSX BTAF1 BTBD1 BTBD10 BTBD16 BTBD17 BTBD18 BTBD19 BTBD2 BTBD3 BTBD3-AS1 BTBD6 BTBD7 BTBD7P2 BTBD8 BTBD9 BTBD9-AS1 BTC BTD BTF3 BTF3L4 BTF3P14
BTF3P6 BTG1 BTG2 BTG2-DT BTG3 BTG3-AS1 BTG4 BTK BTLA BTN1A1 BTN2A1 BTN2A2 BTN2A3P BTN3A1 BTN3A2 BTN3A3 BTNL12P BTNL2 BTNL8 BTNL9 BTRC BUB1 BUB1B BUB3 BUD13
BUD13-DT BUD23 BUD31 BX005019.1 BX072579.2 BX119904.2 BX284656.1 BX284656.2 BX284668.6 BX322234.2 BX322557.1 BX322559.1 BX323046.1 BX470209.1 BX539320.1 BYSL BZW1 BZW1-AS1 BZW2 C10orf105 C10orf113 C10orf120 C10orf143 C10orf53 C10orf55

Factor: GATA2 (GATA binding protein 2)
